G-protein beta/gamma-subunit complex binding
Mus musculus, Gene Ontology annotations

Binding to a complex of G-protein beta/gamma subunits.

Identifier: GO:0031683
Parent terms: is a protein-containing complex binding
Aspect: molecular function
Evidence codes: IDA direct assay; IEA electronic annotation; ISO sequence orthology; ISS sequence or structural similarity

Genes annotated directly (11):
- Adcy2 (adenylate cyclase 2): enables, ISO
- Adcy4 (adenylate cyclase 4): enables, ISO
- Adora1 (adenosine A1 receptor): enables, ISO; IEA
- Cetn1 (centrin 1): enables, IDA PMID:15347651; IEA
- Cetn2 (centrin 2): enables, IDA PMID:15347651; IEA
- Cetn3 (centrin 3): enables, IDA PMID:15347651
- Cetn4 (centrin 4): enables, IDA PMID:15347651; IEA
- Gnat1 (G protein subunit alpha transducin 1): enables, IDA PMID:17881533; IEA
- Pik3r5 (phosphoinositide-3-kinase regulatory subunit 5): enables, ISS
- Plcb2 (phospholipase C, beta 2): enables, ISO; IEA
- Trpm3 (transient receptor potential cation channel, subfamily M, member 3): enables, IDA PMID:36283409

Genes annotated directly: enables, IEA (15):
Gna14 Gnas Gna13 Gnaq Gnao1 Gnai1 Gna11 Gnai2 Gnai3 Gna12 Gnaz Gna15 Gnat2 Gnal Gnat3
